Organism: Homo sapiens
Source: Rat Genome Database Pathway Ontology annotations
Evidence codes: EXP inferred from experiment

Genes annotated directly: EXP from SMPDB (20):
COL1A1, F10, F11, F12, F13A1, F13B, F2, F3, F5, F7, F8, F9, FGA, FGB, FGG, GGCX, KLKB1, PLAT, PLG, VKORC1

Pathway: aminocaproic acid pharmacodynamics pathway
The pathway of aminocaproic acid-target interaction and of the biochemical or physiological responses to drug. Genetic variations can cause differences in the response of the organism to the drug.
Identifier: PW:0001655
Parent terms: is a aminocaproic acid drug pathway
